cellular detoxification of methylglyoxal
Gallus gallus, Gene Ontology annotations

Any process carried out at the cellular level that reduces or removes the toxicity of methylglyoxal. These may include chemical modification or transport of methylglyoxal away from sensitive areas and to compartments or complexes whose purpose is sequestration of the toxic substance.

Identifier: GO:0140041
Parent terms: is a cellular detoxification of aldehyde; part of cellular response to methylglyoxal
Child terms with annotated genes: methylglyoxal catabolic process (5)
Aspect: biological process
Evidence codes: IEA electronic annotation

Genes annotated directly (1):
- PARK7 (Parkinsonism associated deglycase): involved in, IEA

Further genes annotated to more specific terms (4):
- PDDC1 (Parkinson disease 7 domain containing 1)
- HAGH (hydroxyacylglutathione hydrolase)
- PNKD (paroxysmal nonkinesigenic dyskinesia)
- HAGHL (hydroxyacylglutathione hydrolase like)
